# dimethyl selenide methyltransferase activity

Organism: Homo sapiens
Source: Gene Ontology annotations
Aspect: molecular function
Evidence codes: IEA electronic annotation

Catalysis of the reaction: S-adenosyl-L-methionine + dimethyl selenide = S-adenosyl-L-homocysteine + trimethylselenonium.

Genes annotated directly (1):
- INMT (indolethylamine N-methyltransferase): enables, IEA

Identifier: GO:0098615
Parent terms: is a methyltransferase activity
